Muscle fibrillation
Homo sapiens, Human Phenotype Ontology gene annotations

Fine, rapid twitching of individual muscle fibers with little or no movement of the muscle as a whole as ascertained by electromyography (EMG). If a motor neuron or its axon is destroyed, the muscle fibers it innervates undergo denervation atrophy. This leads to hypersensitivity of individual muscle fibers to acetyl choline so that they may contract spontaneously. Isolated activity of individual muscle fibers is generally so fine it cannot be seen through the intact skin, although it can be recorded as a short-duration spike in the EMG.

Identifier: HP:0010546
Synonyms: EMG: fibrillations on electromyogram
Parent terms: is a Abnormality of movement
Child terms with annotated genes: Tongue fasciculations (73); Facial-lingual fasciculations (4); Limb fasciculations (8)

Genes with this phenotype in their diseases (20):
- SETX (senataxin): amyotrophic lateral sclerosis type 4 (OMIM:602433)
- SBF1 (SET binding factor 1): Charcot-Marie-Tooth disease type 4B3 (OMIM:615284, 3/3)
- TWNK (twinkle mtDNA helicase): sensory ataxic neuropathy, dysarthria, and ophthalmoparesis (OMIM:607459, 2/7)
- GYG1 (glycogenin 1): polyglucosan body myopathy type 2 (OMIM:616199, 3/7)
- TCP1 (t-complex 1): intellectual developmental disorder with polymicrogyria and seizures (OMIM:621021, 1/1)
- TFG (trafficking from ER to golgi regulator): Hereditary motor and sensory neuropathy, Okinawa type (ORPHA:90117, frequent)
- GARS1 (glycyl-tRNA synthetase 1): spinal muscular atrophy, infantile, James type (OMIM:619042, 1/1)
- RYR1 (ryanodine receptor 1): Autosomal dominant centronuclear myopathy (ORPHA:169189, frequent)
- TBC1D24 (TBC1 domain family member 24): familial infantile myoclonic epilepsy (OMIM:605021, 1/4)
- MTMR14 (myotubularin related protein 14): autosomal dominant centronuclear myopathy (OMIM:160150, 1/1); Autosomal dominant centronuclear myopathy (ORPHA:169189, frequent)
- DYSF (dysferlin): Miyoshi muscular dystrophy 1 (OMIM:254130)
- IFRD1 (interferon related developmental regulator 1): Spinocerebellar ataxia type 18 (ORPHA:98771, frequent)
- TRAK1 (trafficking kinesin protein 1): developmental and epileptic encephalopathy, 68 (OMIM:618201)
- MYF6 (myogenic factor 6): Autosomal dominant centronuclear myopathy (ORPHA:169189, frequent)
- CCNF (cyclin F): frontotemporal dementia and/or amyotrophic lateral sclerosis 5 (OMIM:619141)
- CFL2 (cofilin 2): nemaline myopathy 7 (OMIM:610687, 1/2)
- POLG (DNA polymerase gamma, catalytic subunit): sensory ataxic neuropathy, dysarthria, and ophthalmoparesis (OMIM:607459, 2/7)
- DNM2 (dynamin 2): autosomal dominant centronuclear myopathy (OMIM:160150, 1/1); Autosomal dominant centronuclear myopathy (ORPHA:169189, frequent)
- BIN1 (bridging integrator 1): Autosomal dominant centronuclear myopathy (ORPHA:169189, frequent)
- DNM1L (dynamin 1L): encephalopathy, lethal, due to defective mitochondrial peroxisomal fission 1 (OMIM:614388, 1/1)

Further genes annotated to more specific terms (80):
SMN2 ATP11A NOP56 TBCD EGR2 PRX ANXA11 OPTN VAPB TARDBP DENND5A AIFM1 HSPB1 NEFH EXOSC3 DCTN1 LRP12 EXOSC8 HIVEP2 PMP22 FUS LGI3 SPTLC1 MATR3 SLC25A21
SYT2 ATXN2 SQSTM1 TSPYL1 TAF15 FIG4 ADPRS VRK1 SCO2 SOD1 TREM2 MPZ SLC52A2 UBQLN2 ATP1A2 CHCHD10 NEK1 GLE1 VCP RMND1 GLT8D1 TTC19 MEGF10 UBA1 ATXN3
CFAP410 HINT1 PRUNE1 VWA1 UNC13A PFN1 NDUFS4 CHMP2B EXOSC9 ASAH1 SCN1A SLC52A3 PRRT2 TOE1 TBK1 FXR1 ATXN10 ANG NDC1 SLC25A46 GTPBP2 CACNA1A HNRNPA1 SH3TC2 DAO
SMN1 AGTPBP1 ERBB4 PRPH KCNK9
